GO term: D-xylose catabolic process
Species: Xenopus tropicalis
Database: Gene Ontology annotations
Description: The chemical reactions and pathways resulting in the breakdown of D-xylose, a naturally occurring plant polysaccharide.
Identifier: GO:0042843
Synonyms: D-xylose breakdown; D-xylose catabolism; D-xylose degradation
Parent terms: is a pentose catabolic process; is a D-xylose metabolic process
Aspect: biological process
Evidence codes: IBA biological aspect of ancestor

Genes annotated directly (1):
- dhdhl (trans-1,2-dihydrobenzene-1,2-diol dehydrogenase like): involved in, IBA
